GO term: RNA catabolic process
Species: Candida dubliniensis CD36
Database: Gene Ontology annotations
Description: The chemical reactions and pathways resulting in the breakdown of RNA, ribonucleic acid, one of the two main type of nucleic acid, consisting of a long, unbranched macromolecule formed from ribonucleotides joined in 3',5'-phosphodiester linkage.
Identifier: GO:0006401
Synonyms: RNA breakdown; RNA catabolism; RNA degradation
Parent terms: is a RNA metabolic process; is a nucleic acid catabolic process
Child terms with annotated genes: mitochondrial RNA catabolic process (1); mRNA catabolic process (12); tRNA decay (1); DNA replication, removal of RNA primer (1); polyadenylation-dependent RNA catabolic process (1); RNA surveillance (7)
Aspect: biological process
Evidence codes: IEA electronic annotation

Genes annotated directly: acts upstream of or within, IEA (7):
CD36_11570 CD36_43290 CD36_73050 RNH35 SKI2 SKI3 SUV3

Further genes annotated to more specific terms (14):
CD36_03170, CD36_09220, CD36_11150, CD36_28180, CD36_41980, CD36_70460, CD36_72250, CD36_73530, DCP2, PAPalpha, PET127, PIF1, RAT1, RRP6
